Organism: Homo sapiens
Source: DoRothEA, low-confidence levels D and E
Confidence scale: A (highest, curated) to E (lowest, predicted from motifs or co-expression)

Confidence E, positive mode of regulation (396):
AASDH, ABCC5, ACAD10, ACBD6, ACYP1, ALG6, ALMS1, ANAPC4, ANKZF1, AP3M2, AP4B1, ARL6IP6, ATF7IP, ATM, BBS10, BCS1L, BET1, BIRC2, BIVM, BRD10, BRD8, BTN2A1, BUB3, C12orf76, C15orf40,
C19orf44, C2CD3, C2CD5, C2orf68, C4orf36, C5orf63, C9orf85, CAD, CARNMT1, CASP8AP2, CCDC14, CCDC61, CCDC66, CCDC7, CCDC90B, CDK13, CEP135, CEP290, CEP43, CEPT1, CETN3, CFDP1, CHML, CHTOP, CLK2,
CNOT10, COG4, COG8, COMMD3, COPS5, COX15, CPOX, CREB3L4, CSPP1, CUZD1, CWC15, DCAF17, DCP1B, DDX55, DENR, DHPS, DMTF1, DNAAF10, DNAL4, DNASE1, DPH5, DZIP3, E2F5, EED, EIF2D,
ELMOD3, EPM2AIP1, ERCC6, ERI2, ESCO1, EXOSC3, FAM111A, FAM149B1, FAM185A, FAM24B, FAN1, FANCL, FBXO22, FBXO48, FIGNL1, FKBP15, FNTA, FPGT, FRA10AC1, GDF9, GIN1, GLE1, GMPR2, GOPC, GPALPP1,
GPATCH1, GPBP1, GPRASP3, GTPBP10, HARS2, HAUS3, HAUS4, HDAC1, HEATR6, HEMK1, HEMK2, HINFP, HMGN2, HP1BP3, HPS3, ICE2, IFT74, IFT80, ING4, INO80E, INTS4, INTS8, INVS, ITFG2, JRK,
JRKL, KCTD7, KHDC4, KIAA0753, KIN, KLHL12, KLHL9, KMT5B, KRABD4, LDAH, LEPROTL1, LHX4, LIAS, LIPT1, LRP11, LRRC37B, LYRM7, MAP3K4, MCEE, MCM9, MCMDC2, MED28, METTL18, METTL25, MFF,
MIS12, MITD1, MKS1, MLH3, MMS19, MPHOSPH8, MPLKIP, MRFAP1L1, MRPL46, MRPS31, MSH2, MTAP, MTERF1, MTERF4, MTO1, NAE1, NAPEPLD, NCBP1, NFRKB, NFXL1, NFYA, NME6, NOL8, NSUN6, NVL,
OMA1, ORC4, OSGEPL1, PABIR2, PAN2, PARP16, PAXIP1, PCGF1, PCMTD2, PDCD7, PEX1, PGBD4, PHC1, PHF14, PHF6, PIBF1, PLEKHA8, PMS1, PMS2, POC5, POLG2, POLH, PPID, PPIL3, PPIP5K1,
PPP1R3E, PREPL, PRIMPOL, PRPSAP2, PTCD2, PTCD3, PTGR2, PTGR3, PURA, PUS7L, PWWP2A, PYGO2, R3HCC1L, RABL2A, RABL2B, RBM12B, RBM22, RBM41, RBM4B, RCCD1, RCHY1, REPS1, RESF1, RFESD, RGL2,
RGS17, RMND1, RNASEL, RNF170, RSRP1, SASS6, SCAI, SCYL3, SETD4, SETDB1, SETDB2, SH2B1, SIRT5, SKP2, SLC35E2B, SLC71A3P, SLF2, SMARCAD1, SMG1, SMG7, SMUG1, SNAPC3, SNRNP48, SP110, SPEF2,
SPG11, SPICE1, SPIN3, SPOUT1, SRSF1, SRSF6, SUPT20H, SWT1, TAMM41, TAS2R5, TBC1D24, TCEANC, TCEANC2, TCHP, TEFM, TEX9, TFAP4, TFB1M, TFCP2, TGDS, THAP6, THAP9, THNSL1, TIA1, TIGD1,
TIGD7, TIMM21, TLR5, TMCO6, TMEM107, TMEM218, TMEM254, TMEM260, TMEM42, TMEM68, TRA2A, TRIM52, TRIM68, TRMT10B, TRMT13, TSLIG2, TTC14, TTC31, TTC5, TTC9C, TUBD1, U2SURP, UBE3B, UNK, UPF1,
UPF3B, VPS50, WDR5B, WDR89, ZBED11, ZBED8, ZBED8L, ZBTB1, ZBTB14, ZBTB26, ZC3H11A, ZC3H8, ZCCHC9, ZFC3H1, ZFP14, ZFP90, ZKSCAN3, ZKSCAN4, ZKSCAN7, ZMYM1, ZNF132, ZNF133, ZNF138, ZNF140, ZNF182,
ZNF184, ZNF19, ZNF225, ZNF227, ZNF232, ZNF234, ZNF248, ZNF250, ZNF253, ZNF260, ZNF280D, ZNF286A, ZNF30, ZNF311, ZNF32, ZNF320, ZNF322, ZNF33B, ZNF397, ZNF420, ZNF429, ZNF44, ZNF443, ZNF471, ZNF485,
ZNF512, ZNF525, ZNF527, ZNF544, ZNF550, ZNF558, ZNF559, ZNF561, ZNF563, ZNF571, ZNF572, ZNF585A, ZNF586, ZNF589, ZNF594, ZNF605, ZNF606, ZNF607, ZNF616, ZNF619, ZNF623, ZNF624, ZNF627, ZNF638, ZNF681,
ZNF691, ZNF717, ZNF737, ZNF74, ZNF774, ZNF776, ZNF780A, ZNF780B, ZNF782, ZNF785, ZNF793, ZNF816, ZNF836, ZNF84, ZNF862, ZNF879, ZNF91, ZNHIT3, ZSCAN26, ZSCAN30, ZSCAN9

Transcription factor: ZFP62 (ZFP62 zinc finger protein)
